abnormal pulmonary collagen fibril morphology
Rattus norvegicus, Rat Genome Database, Mammalian Phenotype annotations

any structural anomaly of the connective tissue bundles in the extracellular matrix of pulmonary tissue that are composed of collagen, and play a role in tissue strength and elasticity

Identifier: MP:0011641
Synonyms: abnormal lung collagen fibril morphology
Parent terms: is a abnormal lung morphology

Genes whose perturbation gives this phenotype (1):
- Kcnk3 (potassium two pore domain channel subfamily K member 3): PMID:31347976
